Disease: Galloway-Mowat syndrome 7
Species: Saccharomyces cerevisiae S288C
Database: Alliance of Genome Resources disease annotations
Description: A Galloway-Mowat syndrome that has material basis in homozygous or compound heterozygous mutation in the NUP107 gene on chromosome 12q15.
Identifier: DOID:0061290
Synonyms: GAMOS7
Parent terms: is a autosomal recessive disease; is a Galloway-Mowat syndrome
Evidence codes: IEA electronic annotation

Associated genes (1):
- NUP84 (Nup84p): implicated via orthology, IEA based on NUP107 (Hsa)
